Organism: Canis lupus familiaris
Source: Gene Ontology annotations
Aspect: molecular function
Evidence codes: IBA biological aspect of ancestor; IEA electronic annotation

Genes annotated directly (4):
- ATP2B4 (ATPase plasma membrane Ca2+ transporting 4): enables, IEA
- TRPM6 (transient receptor potential cation channel subfamily M member 6): enables, IEA
- TMEM165 (transmembrane protein 165): enables, IBA; IEA
- ATP2B3 (ATPase plasma membrane Ca2+ transporting 3): enables, IEA

Further genes annotated to more specific terms (121):
A0A8I3MQ85 A0A8I3NNK4 ANO9 ATP2A1 ATP2A2 ATP2A3 ATP2B1 ATP2B2 ATP2C1 ATP2C2 BNIP1 CACHD1 CACNA1A CACNA1B CACNA1C CACNA1D CACNA1E CACNA1F CACNA1G CACNA1H CACNA1I CACNA1S CACNA2D1 CACNA2D2 CACNA2D3
CACNA2D4 CACNB1 CACNB2 CACNB3 CACNB4 CACNG1 CACNG2 CACNG3 CACNG4 CACNG5 CACNG7 CACNG8 CALHM1 CATSPER1 CATSPER2 CATSPER3 CATSPER4 FAIM2 GHITM GRIK2 GRIK3 GRIN1 GRIN2A GRIN2B GRIN2D
GRIN3A GRIN3B GRM7 ITPR1 ITPR2 ITPR3 LETM1 MCOLN1 MCOLN2 MCOLN3 MCU NALF1 NALF2 ORAI1 ORAI2 ORAI3 P2RX1 P2RX4 PANX1 PANX3 PKD1L3 PKD2 PKD2L1 PKD2L2 PKDREJ
PSEN1 RYR1 RYR2 RYR3 SEC61A1 SLC24A1 SLC24A2 SLC24A3 SLC24A4 SLC24A5 SLC30A1 SLC30A10 SLC8A1 SLC8A2 SLC8A3 SLC8B1 TMBIM1 TMBIM4 TMBIM6 TMC1 TMC2 TMCO1 TPCN1 TPCN2 TRPA1
TRPC1 TRPC2 TRPC3 TRPC4 TRPC5 TRPC6 TRPC7 TRPM1 TRPM2 TRPM3 TRPM4 TRPM5 TRPM7 TRPM8 TRPV1 TRPV2 TRPV3 TRPV4 TRPV5 TRPV6 TSPOAP1

GO term: calcium ion transmembrane transporter activity
Enables the transfer of calcium (Ca) ions from one side of a membrane to the other.
Identifier: GO:0015085
Parent terms: is a metal ion transmembrane transporter activity
Child terms with annotated genes: calcium channel activity (108); P-type calcium transporter activity (9); calcium:monoatomic cation antiporter activity (13)
